Organism: Homo sapiens
Source: Enrichr library OMIM Disease
Set type: genes associated with a disease
Resource: http://www.omim.org/downloads

Genes (17):
- MYH6 (myosin heavy chain 6)
- CSRP3 (cysteine and glycine rich protein 3)
- PRKAG2 (protein kinase AMP-activated non-catalytic subunit gamma 2)
- TTN (titin)
- TNNI3 (troponin I3, cardiac type)
- TNNC1 (troponin C1, slow skeletal and cardiac type)
- MYL3 (myosin light chain 3)
- ACTC1 (actin alpha cardiac muscle 1)
- MYH7 (myosin heavy chain 7)
- MYLK2 (myosin light chain kinase 2)
- CAV3 (caveolin 3)
- COX15 (cytochrome c oxidase assembly factor COX15)
- TNNT2 (troponin T2, cardiac type)
- TPM1 (tropomyosin 1)
- MYL2 (myosin light chain 2)
- MYBPC3 (myosin binding protein C3)
- MYO6 (myosin VI)

Gene list: cardiomyopathy, hypertrophic
